microRNA set: GO0015808 l alanine transport
Species: Mus musculus
Database: miEAA, miRWalk GO mature

microRNAs (7):
- mmu-miR-136-5p
- mmu-miR-15a-5p
- mmu-miR-17-5p
- mmu-miR-19b-3p
- mmu-miR-26a-5p
- mmu-miR-297a-5p
- mmu-miR-30e-5p
